NUTF2 (Homo sapiens): relations recorded in MSigDB transcription factor motif sets

NUTF2 has its expression controlled by CBFA2T2; CBFA2T3; E2F1; ELK1; GTF2A1; GTF2A2; HNF4A; MAX; MAZ; MYC; NR3C1; REPIN1; RUNX1; SP1; TCF12; TFAP4; TFDP1; ZBTB14.